Organism: Homo sapiens
Source: Enrichr library Rare Diseases AutoRIF ARCHS4 Predictions
Set type: genes associated with a disease
Resource: https://amp.pharm.mssm.edu/geneshot/

Genes (200):
TNS1, GNG12, CAVIN1, RAB11FIP5, PXDN, MICAL2, LOXL1, SNX33, LAMC1, EFEMP2, NCOR2, NOTCH2, MARVELD1, MAP3K6, SEC61A1, CHPF, EXT1, TFE3, GPC1, ADAM33, MYO1D, COL6A1, LAMP1, C1QTNF1, IGFBP4,
NFIC, HDLBP, HTRA3, H6PD, NIBAN2, SMTN, CD151, EMILIN1, CCDC80, TAOK2, FBN1, NFE2L1, CALD1, LOX, CAPNS1, ACTN1, PLXNB2, CLMP, TMBIM1, PARVA, COL16A1, NDST1, LTBP4, FBLN1, MAPKAPK2,
PODN, CREB3L1, CNOT12, CRTAP, SURF4, CDC42BPB, LTBP1, BMP1, LOXL2, HEG1, TAGLN, RCN3, RRBP1, NUCB1, TBC1D2B, COL6A2, COL1A2, ZDHHC5, SLC12A4, GALNT10, DDR2, MGAT4B, OSMR, SYDE1, SHC1,
SLC39A7, TLN1, FBLN5, WDR1, TGFBR2, IGFBP6, MRGPRF, TNS2, SZRD1, FN1, SH3PXD2A, LIMA1, LRP10, COL1A1, ANGPTL2, PRRX1, LAMA4, IGFBP7, BDKRB2, KANK2, KIF1C, MYOF, ZCCHC24, GAS6, SERPING1,
TRAM2, CD81, CDC42EP1, MMP2, SCARF2, NID1, SLIT3, PRELP, AKT1, SPARC, FKBP9, MXRA5, INF2, SERPINH1, ADCY6, PCOLCE, FSTL1, ARHGEF17, ABL1, SKI, CHPF2, CYB5R3, ITGBL1, PLOD1, ISLR,
SSC5D, MRC2, GALNT2, MMP14, ITGB5, EVC, ADGRA2, CRIM1, CD248, COL5A1, FBLN2, RRAS, VASN, SLC38A10, EPAS1, CYBRD1, MYO1C, FLNA, GANAB, MXRA8, P4HB, ECE1, HTRA1, MYL9, ADH1B,
LTBP2, PCDHGA12, C1S, KIRREL1, CAPN2, CKAP4, CYTH3, AEBP1, CDH11, NBL1, TPM4, ERGIC1, LTBP3, COL3A1, PDGFRB, JCAD, ITGB1, NEK7, MVP, FKBP10, ACTN4, COL6A3, ADAMTS2, LAMB2, PXDC1,
ZC3H7B, SELENON, LRP1, C1R, POFUT2, GNA11, SOD3, COPZ2, TIMP2, TWIST2, SORBS3, TRIM8, EHD2, MFAP4, LMNA, LAMB1, CLEC3B, FRMD6, LASP1, MYH9, SDF4, ADAM9, ATP2B4, COL12A1, QSOX1

Set: Desbuquois syndrome
